Organism: Homo sapiens
Source: miEAA, miRPathDB Reactome mature

microRNAs (15):
hsa-miR-130a-3p, hsa-miR-301b-3p, hsa-miR-488-3p, hsa-miR-130b-3p, hsa-miR-4724-5p, hsa-miR-454-3p, hsa-miR-653-5p, hsa-miR-301a-3p, hsa-miR-6716-5p, hsa-miR-3666, hsa-miR-4295, hsa-miR-651-3p, hsa-miR-6730-5p, hsa-miR-365a-3p, hsa-miR-221-3p

microRNA set: TICAM1-dependent activation of IRF3/IRF7
